pituitary adenoma 3
Caenorhabditis elegans, Alliance of Genome Resources disease annotations

A pituitary adenoma characterized by development of predominantly GH-secreting pituitary adenomas but also in some patients ACTH-secreting adenomas that has material basis in somatic mutation in the GNAS gene on chromosome 20q13.32.

Identifier: DOID:0112010
Synonyms: PITA3; pituitary adenoma 3, multiple types
Parent terms: is a pituitary adenoma
Evidence codes: IEA electronic annotation

Associated genes (1):
- gsa-1 (Guanine nucleotide-binding protein G(s) subunit alpha): implicated via orthology, IEA based on GNAS (Hsa)
